# Transmembrane protein: seven transmembrane receptor: srv

Organism: Caenorhabditis elegans
Source: WormCat

Genes (29):
srv-1, srv-10, srv-11, srv-12, srv-13, srv-14, srv-15, srv-16, srv-17, srv-19, srv-2, srv-21, srv-22, srv-24, srv-25, srv-26, srv-27, srv-28, srv-29, srv-3, srv-30, srv-31, srv-32, srv-34, srv-4,
srv-5, srv-6, srv-7, srv-8
